# ZNF182 (zinc finger protein 182)

Organism: Homo sapiens
Source: ChEA3 tissue library, adipose
Content: genes co-expressed with the factor in samples of this tissue

Co-expressed genes (300):
CCDC191 SRSF11 ZNF700 ANAPC4 THOC1 FRA10AC1 ZNF224 N4BP2L1 ZMAT1 TIA1 LUC7L3 PABIR2 RBM26 ZBTB14 HNRNPDL PPWD1 ARGLU1 TENT2 LUC7L2 CSDE1 NEK3 TRA2A KLHDC1 MTF2 ZMYM6
ZNF25 PRPF3 DMTF1 CALCOCO2 RNF146 PNISR PCMTD2 MSL3 ZNF326 CRBN SF3B1 ZDHHC17 RBM17 ZRANB2 CCDC82 U2SURP FYRD1 WSB1 NAA16 CD46 ZMYND11 ANKRD29 DSC2 SRSF5 RSRC2
PRPF38B ENPP4 C6orf141 SLC25A27 FBXO3 DDX17 POLI RNPC3 AGO4 CCNT2 TARBP1 USPL1 VAMP4 NUP107 CPSF6 MFSD8 ZNF449 CLK1 USP4 UPF3B ZNF83 CEP57 CRYGS OGA EFCAB14
NR2C1 ZNF266 ZNF204P SKAP2 TTC14 ERCC5 PAXBP1 TRMT13 PHF10 IKZF5 RIMKLB ZNF33A MBTD1 KHDC4 LDB2 DDX42 HNRNPH1 CREBZF ATG14 USP48 KAT2B UACA MYSM1 MTUS1 YTHDC1
AC069282.6 STX16 CCDC39 CEP44 GOLGA8N FNBP4 ABCA11P SENP7 PTPN12 WBP4 TBC1D15 OSBPL9 CARD8 PPP4R1L GOLGA8J SEC62 IRAG2 ZNF662 GOLGA6L5P DPY19L2P1 ANGEL2 PCMTD1 ZNF84 MFSD6 ZNF10
PRP4K MBIP PTBP2 FAM13C METTL14 WWP1 UBXN4 RCOR3 MBD2 PLEKHH2 RBM5 RRN3P1 LIMA1 SLC25A36 METTL4 SEPSECS NR1D2 MTM1 SELENOP PEX1 GATAD1 HHEX RP11-278C7.1 FCHO2 DYNC1LI2
HMGB1 ABCA5 CYYR1 KMT5B NOSTRIN OFD1 CCDC14 ANKRD10 RBM39 CEP126 GABPA NKTR REV1 FBXL3 KLHL14 PPM1A ZNF823 IGIP ADGRL4 GOLGA8A LRRCC1 CIRSR ADAT2 MSANTD2 PLEKHF2
SREK1 RP11-488L18.4 FSD1L SH3BGRL2 HNRNPH3 NHLRC3 STX7 PPP1R21 CRYZL1 TENM1 MIER1 CD2AP MAGOH2P LRRC39 CDRT4 FLI1 PNN GAB3 RBBP6 SLC15A2 RMP64 KRABD4 DPY19L2 CAST AFTPH
DSG2 RP11-693N9.2 RPGR ABI1 OPTN FAR1 EZH1 CEP95 KLHL3 FAM107B PAFAH1B1 TMEM168 SLC6A2 MYO5C CEP120 NIPSNAP3B IMPG1 SAP30L TM9SF3 IQCB1 GIMAP2 ZNF251 GPBP1 OGT RWDD3
EIF5B HBP1 MSS51 YTHDC2 ZDHHC6 AIF1L SPARCL1 ZNF24 KLF8 DDX46 TUBE1 LBR HP1BP3 CDV3 LPAR6 SNRNP48 SPTLC2 TSLIG2 HNMT SUN1 IRAK4 TEK TSPAN12 CREBL2 AHSA2P
AMY2B EIF4E3 EOGT DDHD2 TTC32 WAC GIMAP4 TCERG1 PCNP ADGRF5 ARHGAP19 CDC16 ZCWPW1 NOVA1 PECAM1 LRRC34 ZC3H7A TGFBR2 CLDND1 SETD3 RBM6 FOXJ3 MYCT1 EPB41L2 RP11-517P14.7
GPR160 C2CD5 CCDC112 LRRC70 CEBPG TFCP2 CCDC68 SMARCE1 RAB14 RP13-104F24.1 RNF38 RCBTB2 CWC25 RBM25 CFAP44 ARHGAP29 CHURC1 ZNF540 CTPS2 FMO4 PHF11 ING3 UCHL5 CYRIA DNAAF11
